Organism: Danio rerio
Source: Gene Ontology annotations
Aspect: biological process
Evidence codes: IBA biological aspect of ancestor; IMP mutant phenotype; ISS sequence or structural similarity

Genes annotated directly (4):
- mettl16 (methyltransferase 16, N6-methyladenosine): involved in, ISS
- fam50a (family with sequence similarity 50 member A): acts upstream of or within, IMP PMID:32703943
- larp7 (La ribonucleoprotein 7, transcriptional regulator): involved in, ISS
- jmjd6 (jumonji domain containing 6, arginine demethylase and lysine hydroxylase): involved in, ISS

Genes annotated directly: involved in, IBA (7):
srrm1, hnrnpk, cdk11b, sona, qki2, qkia, sonb

Further genes annotated to more specific terms (43):
arglu1a arglu1b celf1 celf2 celf3a celf3b celf4 dazap1 dhx37 eif4a3 hnrnpa1b khdrbs2 magoh nova2 nsrp1 prpf31 puf60a puf60b rbfox1 rbfox1l rbfox2 rbfox3a rbfox3b rbm15 rbm24a
rbm24b rbm25a rbm25b rbm4.1 rbm7 rbm8a rbmx rbpms2a smu1a snrpc srrm3 srsf10a srsf1a srsf1b srsf9 wtap ybx1 zgc:110045

GO term: regulation of mRNA splicing, via spliceosome
Any process that modulates the frequency, rate or extent of mRNA splicing via a spliceosomal mechanism.
Identifier: GO:0048024
Synonyms: regulation of nuclear mRNA splicing, via spliceosome
Parent terms: is a regulation of RNA splicing; is a regulation of mRNA processing
Regulates: regulates mRNA splicing, via spliceosome
Child terms with annotated genes: regulation of alternative mRNA splicing, via spliceosome (37); negative regulation of mRNA splicing, via spliceosome (4); positive regulation of mRNA splicing, via spliceosome (5); regulation of mRNA cis splicing, via spliceosome (1)
